Organism: Rattus norvegicus
Source: miEAA, GO Annotations indirect mature

microRNAs (1):
rno-miR-93-5p

microRNA set: negative regulation of proteolysis involved in protein catabolic process (GO:1903051)
